Organism: Danio rerio
Source: Gene Ontology annotations
Aspect: biological process
Evidence codes: IMP mutant phenotype; ISS sequence or structural similarity

Genes annotated directly (8):
- ccdc57 (coiled-coil domain containing 57): acts upstream of or within, IMP PMID:36862758
- cfap298 (cilia and flagella associated protein 298): acts upstream of or within, IMP PMID:27284198
- dnaaf11 (dynein axonemal assembly factor 11): acts upstream of or within, ISS
- foxj1a (forkhead box J1a): acts upstream of or within, IMP PMID:30612902
- ift54 (intraflagellar transport 54): acts upstream of or within, IMP PMID:30612902
- ift88 (intraflagellar transport 88 homolog): acts upstream of or within, IMP PMID:30612902
- odad3 (outer dynein arm docking complex subunit 3): acts upstream of or within, IMP PMID:27284198
- tmem218 (transmembrane protein 218): acts upstream of or within, IMP PMID:35137054

GO term: cerebrospinal fluid circulation
The neurological system process driven by motile cilia on ependymal cells of the brain by which cerebrospinal fluid circulates from the sites of secretion to the sites of absorption. In ventricular cavities, the flow is unidirectional and rostrocaudal, in subarachnoid spaces, the flow is multi-directional.
Identifier: GO:0090660
Synonyms: cerebrospinal fluid flow; CSF circulation; CSF flow
Parent terms: is a epithelial cilium movement involved in extracellular fluid movement; is a nervous system process
